protein aggregate center assembly
Candida parapsilosis CDC317, Gene Ontology annotations

The reversible aggregation of misfolded proteins and chaperones, formed to shield thermosensitive proteins from degradation until conditions allow disaggregation and refolding.

Identifier: GO:0140454
Synonyms: protein aggregate center formation; protein aggregate centre assembly
Parent terms: is a cellular component assembly
Aspect: biological process
Evidence codes: IEA electronic annotation

Genes annotated directly (1):
- YDJ1 (type I HSP40 co-chaperone): acts upstream of or within, IEA
